# PMC9928866-Table1.DOCX-11-MSX1 5 MSX1

Organism: Homo sapiens
Source: Enrichr library Rummagene transcription factors
Set type: gene sets mined from supplementary tables of open-access papers
Resource: https://rummagene.com/

Genes (17):
- ETS1 (ETS proto-oncogene 1, transcription factor)
- CREB1 (cAMP responsive element binding protein 1)
- POU2F3 (POU class 2 homeobox 3)
- SRY (sex determining region Y)
- OTX2 (orthodenticle homeobox 2)
- SRF (serum response factor)
- TCF3 (transcription factor 3)
- TEAD1 (TEA domain transcription factor 1)
- MAFB (MAF bZIP transcription factor B)
- DBP (D-box binding PAR bZIP transcription factor)
- GATA1 (GATA binding protein 1)
- SOX4 (SRY-box transcription factor 4)
- SPI1 (Spi-1 proto-oncogene)
- PKNOX2 (PBX/knotted 1 homeobox 2)
- CRX (cone-rod homeobox)
- REL (REL proto-oncogene, NF-kB subunit)
- STAT1 (signal transducer and activator of transcription 1)

Study: PMC9928866
